atrial heart septal defect 7
Xenopus laevis, Alliance of Genome Resources disease annotations

An atrial heart septal defect that has material basis in heterozygous mutation in the NKX2-5 gene on chromosome 5q35.

Identifier: DOID:0110112
Synonyms: ASD7; ASD with or without atrioventricular conduction defects; ATRIAL SEPTAL DEFECT 7; ATRIAL SEPTAL DEFECT 7 WITH OR WITHOUT ATRIOVENTRICULAR CONDUCTION DEFECTS; atrial septal defect 7, with or without AV conduction defects; atrial septal defect-atrioventricular conduction defects syndrome
Parent terms: is a autosomal dominant disease; is a atrioventricular block; is a atrial heart septal defect; is a Atrial Septal Defect with Atrioventricular Conduction Defects
Evidence codes: IEA electronic annotation

Associated genes (2):
- nkx2-5.L (NK2 homeobox 5 L homeolog): implicated via orthology, IEA based on NKX2-5 (Hsa)
- nkx2-5.S (NK2 homeobox 5 S homeolog): implicated via orthology, IEA based on NKX2-5 (Hsa)
